microRNA set: GPN1
Species: Homo sapiens
Database: miEAA, NPInter mature

microRNAs (7):
- hsa-miR-127-5p
- hsa-miR-200b-5p
- hsa-miR-200c-3p
- hsa-miR-22-3p
- hsa-miR-31-5p
- hsa-miR-429
- hsa-miR-665
